Organism: Drosophila melanogaster
Source: TFLink, small- and large-scale evidence

Targets (12):
CaMKI CG1902 CG30338 CG31998 CG31998-RA CG9030 eag Nup37 peng RpL23A RpS27 sol

Transcription factor: ADD1 (ADD domain-containing protein 1)
